IRX5 (iroquois homeobox 5)
Homo sapiens, ChEA3 tissue library, innate immunity

Content: genes co-expressed with the factor in samples of this tissue

Co-expressed genes (300):
RSF1, TOX3, PREPL, CADM2, ELAVL3, EN2, IRS1, PPFIA3, TEAD1, KCNJ4, WASF1, CDK5R1, KDM5B, ZNF300, ZNF711, CACHD1, DLG5, DTNA, PARD3, ZNF536, ARHGAP39, FAM184A, MTSS2, ZNF532, SLAIN1,
SNAP91, DTX3, WLS, CLSTN1, CACNG7, SV2A, TNKS, SLC8A2, ADGRB2, RAB6B, LRCH2, CLIP3, BRSK1, LRP6, RABGAP1, NYAP1, ZFYVE9, TCEAL7, CCDC181, NLGN3, ZNF521, GRIK5, PCDH17, SH3BGRL2, TMEM200C,
UBE2QL1, NCAM2, LRRC4B, SGCE, YES1, FAM171B, CNTFR, CERS1, SCN8A, CSPG5, TMEM151B, B4GALNT4, FAM168B, LSM14A, PAX3, SOX2, GNAO1, MAGI1, CPE, PSD2, GPRASP2, FUBP3, SYT13, TSPYL4, BSN,
YAP1, TP53BP1, SYT11, FSTL5, MEX3A, LRP4, CORO2B, RIMS4, DACH1, SMC3, PDZRN3, AGAP1, DLG3, MEX3B, NOL4, JAM3, SDK1, ATCAY, DNALI1, YWHAE, APBA2, ARHGAP35, SOCS7, NKAIN1, SOX9,
GRIA4, SEPTIN3, CRISPLD1, VANGL2, BRSK2, KIF1A, NCKAP1, MID1, UBFD1, NAP1L3, SOBP, SALL2, TRPC1, IRX2, NGRN, FREM2, PEG3, ZNRF3, DZIP1, UNC119B, JAM2, PTPRN2, KIAA1549L, GREB1L, SCRN1,
PTPRD, NRXN2, DDAH1, PCDHGB6, NLGN2, MAPK8IP1, NOVA2, PCDH10, DPP10, USP31, EFNB2, GLI3, POU3F3, PCDH7, EFNB3, DAB2IP, SNCAIP, PLPPR4, SCHIP1, MAGI2, AXIN2, KIF3C, YLPM1, SBK1, DCLK2,
ZNF853, ABAT, OGA, CRMP1, CAP2, NEO1, PCDHA6, ZIC1, NLGN4X, PGAP4, PNN, MAPK8IP2, WNT3, IGDCC4, STMN4, PCDHB2, KIF5A, WNK2, AUTS2, PCDHA11, MEGF10, VAT1L, SCN3B, EPB41L4B, ZIC2,
SEMA6A, DPYSL5, EPHA4, MAP6, DPYSL4, MAGED4, FAT3, RALYL, ZIC3, ST8SIA2, HSPA12A, CELSR3, NR2F2, FMN2, ZNF423, XKR7, SLC35F1, TFAP2B, FAM171A1, DRP2, ROBO1, CACNG4, CTNND2, IL17D, NOVA1,
MLF1, ADGRB3, GPM6B, SMARCA1, PTPN21, NAP1L1P1, CASKIN1, KCNQ2, L1CAM, NBEA, ATP1A3, IRX1, NRG3, RND2, ADGRL1, SGCB, RP5-1187M17.10, SEC63, JPH4, MN1, MAGED4B, ARHGEF25, TUSC3, ABI2, RUFY3,
RBFOX2, WNK3, MARK1, MLLT11, TJP1, PHF21B, TMEM47, NREP, CDC42BPA, POU3F2, NUDT3, ZMYND11, DLG2, BCL9, SORBS1, RFX3, SOX1, HABP4, KAZN, MAPK10, RFX4, PTPRF, ADGRL2, NDRG4, PALM,
CNN3, BOC, GDAP1L1, TAGLN3, FAT1, GRIA1, RUNDC3A, ANK2, PAK3, PCDHGB4, APC2, LYPD1, TUBB2B, FAM171A2, ADGRG1, ADCY5, NFASC, ADGRL3, LRRC4C, TTYH1, MORN4, ABCA3, LRIG1, RCOR2, SRCIN1,
NOS1AP, KIF5C, RGMB, RBM24, UNC5D, TMTC2, WDR19, ZIC4, PDZD4, DPYSL3, PNMA8A, OLFM1, TMEM178B, FBXO11, CASK, SLC10A4, PODXL2, ATRX, FEZ1, DENND2B, CADM4, MAPT, RCN2, LIPG, STOX2
